# late endosome membrane (GO:0031902)

Organism: Caenorhabditis elegans
Source: WormEnrichr library GO Cellular Component GeneRIF
Set type: genes linked to the term through PubMed papers that mention both

Genes (26):
- arl-8 (ADP-ribosylation factor-like protein 8B)
- ccz-1 (Vacuolar fusion protein CCZ1 homolog)
- unc-108 (Ras-related protein Rab-2)
- let-23 (Receptor tyrosine-protein kinase let-23;receptor protein-tyrosine kinase)
- pbo-1 (EF-hand domain-containing protein)
- ric-19 (Resistance to inhibitors of cholinesterase protein 19)
- rei-1 (Guanine nucleotide exchange factor rei-1)
- rab-5 (small monomeric GTPase)
- rab-11.1 (Ras-related protein rab-11.1)
- sorf-2 (Suppressor of organelle fusion 2)
- rab-7 (Ras-related protein Rab-7a)
- tbc-2 (PH domain-containing protein)
- sma-6 (Serine/threonine-protein kinase receptor sma-6)
- sand-1 (Vacuolar fusion protein MON1 homolog)
- alx-1 (Apoptosis-linked gene 2-interacting protein X 1)
- vps-29 (Vacuolar protein sorting-associated protein 29)
- nhx-2 (Na(+)/H(+) exchanger protein 2)
- sma-10 (Leucine-rich repeats and immunoglobulin-like domains protein sma-10)
- kpc-1 (Furin-like protease kpc-1)
- sid-5 (Systemic RNA interference defective protein 5)
- sorf-1 (Suppressor of organelle fusion 1)
- vps-34 (Phosphatidylinositol 3-kinase catalytic subunit type 3)
- sec-22 (Vesicle-trafficking protein SEC22b)
- ppk-3 (1-phosphatidylinositol-3-phosphate 5-kinase)
- dma-1 (LRRCT domain-containing protein)
- tbc-8 (Rab GTPase-activating protein tbc-8)
